Organism: Homo sapiens
Source: Harmonizome dataset CTD Gene-Chemical Interactions
Set type: chemical
Association: gene-chemical associations by manual literature curation
Measurement: association by literature curation

Genes (8):
CLU, TIMP1, GAL, CA2, RET, CA3, GAP43, CA1

Gene set: Methazolamide
Link: http://ctdbase.org/detail.go?type=chem&acc=D008704
